# Chilblain Lupus 2

Organism: Homo sapiens
Source: Rat Genome Database disease ontology annotations
Evidence codes: IAGP association of genotype and phenotype

Genes annotated directly (1):
- SAMHD1 (SAM and HD domain containing deoxynucleoside triphosphate triphosphohydrolase 1): IAGP from ClinVar; IAGP from OMIM; IAGP from ClinVar PMID:19525956; 5 more

Identifier: DOID:9004067
Synonyms: CHBL2
Parent terms: is a Chilblain lupus; is a Chilblains
